Organism: Xenopus laevis
Source: Alliance of Genome Resources disease annotations
Evidence codes: IEA electronic annotation

Associated genes (3):
- mapk1.L (mitogen-activated protein kinase 1 L homeolog): marker via orthology, IEA based on MAPK1 (Hsa)
- mapk1.S (mitogen-activated protein kinase 1 S homeolog): marker via orthology, IEA based on MAPK1 (Hsa)
- cdh16.L (cadherin 16 L homeolog): marker via orthology, IEA based on CDH16 (Hsa)

Further genes annotated to more specific terms (69):
cd93.S, nras.L, kmt2d.S, lef1.S, ccnd1.S, cd93.L, cat.3.L, cbx7.S, kmt2d.L, habp2.L, minpp1.S, tp53.L, runx3.S, myc.L, wdr3.S, kdr.S, cdh1.S, xrcc1.S, ctnnb1.L, atp6v0c.S, myc.S, ret.S, cdh5.L, nkx2-1.L, cdh1.L,
cbx7.L, mycbp2.S, rxrg.L, cat.2.L, brd4.S, srgap1.S, hras.L, flt1.L, wdr3.L, braf.S, kdr.L, robo4.L, ptprb.S, tp53.S, cat.L, flt4.L, xrcc1.L, atm.L, rxrg.S, flt4.S, ret.L, ccnd1.L, atp6v0c.L, ptprb.L, runx3.L,
braf.L, foxe1.S, ctnnb1.S, cdh5.S, rap1gap.L, cd34.L, robo4.S, lef1.L, ndufa13.L, cat.2.S, minpp1.L, brd4.L, srgap1.L, foxe1.L, cat.3.S, rap1gap.S, cd34.S, mycbp2.L, flt1.S

Disease: thyroid cancer
An endocrine gland cancer located in the thyroid gland located in the neck below the thyroid cartilage.
Identifier: DOID:1781
Synonyms: cancer of the thyroid; cancer of thyroid; malignant neoplasm of thyroid gland; malignant tumour of thyroid gland; thyroid cancers; thyroid gland cancer
Parent terms: is a endocrine gland cancer; is a Thyroid Neoplasms
Child terms with annotated genes: thyroid gland carcinoma (69)
